abnormal hyoid bone lesser horn morphology
Mus musculus (genes given as human orthologs), Harmonizome dataset MPO Gene-Phenotype Associations

any structural anomaly of shorter and more medial of the paired processes on either side of the hyoid bone (Mammalian Phenotype Ontology, MP_0009914)

Link: http://www.informatics.jax.org/searches/Phat.cgi?id=MP:0009914
Set type: phenotype
Association: gene-phenotype associations from phenotyping studies of knockout mice
Measurement: association by various assays depending on phenotype

Genes (9):
- HOXA3 (homeobox A3)
- BMP5 (bone morphogenetic protein 5)
- DLX5 (distal-less homeobox 5)
- HAND2 (heart and neural crest derivatives expressed 2)
- SATB2 (SATB homeobox 2)
- EYA1 (EYA transcriptional coactivator and phosphatase 1)
- HOXA2 (homeobox A2)
- FGFR1 (fibroblast growth factor receptor 1)
- PBX1 (PBX homeobox 1)
